# PD187182

Organism: Homo sapiens
Source: Probes & Drugs

Targets (11):
- HDAC1 (histone deacetylase 1): biochemical pActivity 8.52
- HDAC10 (histone deacetylase 10): biochemical pActivity 7.82; cellular pActivity 8.18
- HDAC11 (histone deacetylase 11): biochemical pActivity 7.82; cellular pActivity 8.18
- HDAC2 (histone deacetylase 2): biochemical pActivity 7.82; cellular pActivity 8.18
- HDAC3 (histone deacetylase 3): biochemical pActivity 7.82; cellular pActivity 8.18
- HDAC4 (histone deacetylase 4): biochemical pActivity 7.82; cellular pActivity 8.18
- HDAC5 (histone deacetylase 5): biochemical pActivity 7.82; cellular pActivity 8.18
- HDAC6 (histone deacetylase 6): biochemical pActivity 8.52
- HDAC7 (histone deacetylase 7): biochemical pActivity 7.82; cellular pActivity 8.18
- HDAC8 (histone deacetylase 8): biochemical pActivity 7.82; cellular pActivity 8.18
- HDAC9 (histone deacetylase 9): biochemical pActivity 7.82; cellular pActivity 8.18
